GO term: macrophage colony-stimulating factor signaling pathway
Species: Canis lupus familiaris
Database: Gene Ontology annotations
Description: The series of molecular signals initiated by the binding of the cytokine macrophage colony-stimulating factor (M-CSF) to its receptor on the surface of a target cell, and ending with the regulation of a downstream cellular process, e.g. transcription.
Identifier: GO:0038145
Synonyms: M-CSF signaling pathway; macrophage colony-stimulating factor signalling pathway
Parent terms: is a cytokine-mediated signaling pathway; part of cellular response to macrophage colony-stimulating factor stimulus
Aspect: biological process
Evidence codes: IEA electronic annotation

Genes annotated directly (2):
- CSF1R (colony stimulating factor 1 receptor): involved in, IEA
- CSF1 (colony stimulating factor 1): involved in, IEA
